Organism: Homo sapiens
Source: Gene Ontology annotations
Aspect: biological process
Evidence codes: IDA direct assay

Genes annotated directly (1):
- RBM4 (RNA binding motif protein 4): involved in, IDA PMID:17284590

GO term: cap-independent translational initiation
The process where translation initiation recruits the 40S ribosomal subunits in a Cap and 5' end independent fashion before an AUG codon is encountered in an appropriate sequence context to initiate mRNA or circRNA translation.
Identifier: GO:0002190
Parent terms: is a cytoplasmic translational initiation
Child terms with annotated genes: cap-independent translational initiation of linear mRNA (1)
